dynlt3
Homo sapiens, Harmonizome dataset GeneRIF Biological Term Annotations

dynein, light chain, Tctex-type 3. This gene encodes a member of a subclass of dynein light chains. The encoded protein homodimerizes and forms the light chain component of the cytoplasmic dynein motor protein complex. This protein may be important for binding dynein to specific cargos including the spindle checkpoint protein BUB3. This protein may also function independently of dynein as a transcriptional modulator. Pseudogenes of this gene are found on chromosomes 2 and 20.[provided by RefSeq, Mar 2010] (NCBI Entrez Gene Database, 6990)

Set type: biological term
Association: gene-biological term associations from literature-supported statements describing functions of genes
Measurement: association by literature curation

Genes (3):
DYNLT3, DYNLT1, BUB3
